Transcription factor: ZBTB11 (zinc finger and BTB domain containing 11)
Species: Homo sapiens
Database: ChEA3, GTEx co-expression library
Content: the 300 genes whose expression follows the factor's most closely across GTEx samples

Co-expressed genes (300):
KLHL28, RNF111, FAM133B, LEMD3, ZBTB6, RBBP5, LCORL, DDX6, ZUP1, ZBTB33, ZNF654, ZBTB24, ZBTB35, WDR89, MYNN, VHL, CNOT7, SMNDC1, ZNF770, FBXO11, CDC40, SPTY2D1, NPAT, PRDM10, UBE4A,
NUP153, GATC, VCPIP1, RSBN1, AFTPH, DENND4A, PPAT, SMCR8, CTCF, ZNF430, OBI1, NKRF, OTUD6B, WAPL, TAF4B, POMK, PUS7L, RNF6, PURB, KICS2, GTPBP10, RAB3GAP2, ZC3H15, PALB2, RNGTT,
ZNF852, SUZ12, FBXO48, ZBED4, DNAJC9, ANAPC1, CRKL, VTA1, GTF2A1, RBM27, SMG1, SIKE1, KRR1, EXOC8, UCHL5, PDS5A, SP4, LIN54, SEH1L, TNPO3, ANKRD13C, TSLIG2, API5, PMS2, ZNF674,
ZNF485, MED13, ZNF623, NAA25, UBQLN1, ABHD13, SLC9A7, STAG2, RPS6KB1, MCPH1, MAPK6, RINT1, C5orf22, NKAPD1, MED1, CTDSPL2, SMG1P5, ZNF420, AIRIM, UBXN7, NUFIP1, PDIK1L, HAUS2, OSBPL8, C2orf69,
CARNMT1, INTS2, NT5C3A, IPMK, ACTR2, NAA15, MORC3, DHX33, SHOC2, ZNF510, ZNF749, FIGNL1, RFX7, ZBTB2, FBXO28, SMG1P3, ZNF669, USP45, WDR36, RIF1, ABCE1, RBAK, ABRAXAS2, RBM15, AP4E1,
AP1AR, ZFP69B, WDR43, NAA16, DCK, CASP8AP2, HAUS3, CHAMP1, SART3, G3BP2, TGS1, SERPINE3, CWC22, DR1, RNF169, TMEM68, DCP2, CAPNS1, PGBD4, MSH3, LTN1, TYW5, CEPT1, MED6, ZNF557,
TUBGCP4, LNPEP, IKZF5, CEBPZ, BDP1, ASB7, CYLD, PIKFYVE, SRP72, RMI1, SMG1P1, SMG1P6, NIFK, NIN, ICE1, NOM1, ZCCHC7, GLMN, APAF1, TTC33, PPP2R5E, ANKRD12, ZNF138, TBK1, NOP14,
ALKBH8, POLE3, TNKS2, NOL11, EED, RIC1, VCPKMT, ZNF267, NIPA2, TTC9C, MAPKAPK5-AS1, UPF2, SASS6, ZNF227, GEMIN2, ATF1, PARG, MARS2, POLR1F, ZNF484, MTPN, GSK3B, NUFIP2, ZNF184, BOD1L1,
NFE2L3, ZNF383, RBL1, RNF2, PRPF40A, SLC25A46, TOPBP1, ZNF805, RPAP2, ADAM17, G3BP1, AVL9, RPAP3, LRRC40, SETD2, CHUK, HSPA14, AP4B1-AS1, CD81, TRMT6, FERRY3, RALGAPA1P1, ESCO1, ACAP2, RIOK2,
ABCB10, SPAST, ZXDB, GABPB1, RAPGEF6, RASGRP1, LGALS3BP, ANKRD28, ZNF134, ANKRD17, RSL1D1, RAB11B, USP10, XRN1, PRIM1, DNA2, RANBP6, TAF5, AFG2B, DCLRE1A, GMEB1, ATRX, RC3H1, HIVEP2, PAPOLG,
TRIAP1, APPL1, CNOT6, RMP64, MTBP, FBXO22, HYCC2, TMEM129, SNRNP48, ZNF468, NDUFA11, NUP50, ZNF14, ATAD5, ZNF264, DNAJC24, ZNF180, G6PC3, MSL2, TAF2, GPAA1, PATL1, KRABD5, ZNF550, SLC7A6OS,
ZNF317, ZNF283, NAXE, REL, UBE2W, ZNF281, RSPRY1, NR2C2, STAM, NUCB1, CBY1, TFAP4, MBLAC2, ZCCHC8, OLA1, UTP15, MDM2, MTERF1, PUS7, ZNF45, GTF3C4, ZNF670-ZNF695, DNTTIP2, CNOT4, COA7
